Organism: Drosophila melanogaster
Source: singleCellBase
Tissue: Ovary

Markers, PMID 31919193 (1):
sim

Cell type: Swarm cells, Ovary
Papers: A single-cell atlas of the developingDrosophilaovary identifies folliclestem cell progenitors
